TG(22:5(4Z,7Z,10Z,13Z,16Z)/14:1(9Z)/22:5(4Z,7Z,10Z,13Z,16Z))
Homo sapiens, Harmonizome dataset HMDB Metabolites of Enzymes

Link: http://www.hmdb.ca/metabolites/HMDB54965
Set type: metabolite
Association: protein-metabolite associations by manual literature curation
Measurement: association by literature curation

Genes (34):
LIPG, CPT2, MOGAT2, MTTP, CEL, P4HB, APOB, PNPLA4, APOE, LIPA, LIPF, CES1, PNPLA3, APOA4, APOA5, LIPE, MGLL, CD36, LPL, CPT1B, APOC3, MOGAT1, CETP, LIPC, SLC27A1,
PNLIP, PLB1, MOGAT3, CPT1A, DGAT2, PNLIPRP1, APOA1, PNLIPRP2, DGAT1
